Gene list: PMC3712543 F4
Species: Homo sapiens
Database: Enrichr library PFOCR Pathways 2023
Study: PMC3712543
Set type: genes read from a pathway figure of a published paper
Resource: https://pfocr.wikipathways.org/

Genes (11):
- ARAF (A-Raf proto-oncogene, serine/threonine kinase)
- BAD (BCL2 associated agonist of cell death)
- EGF (epidermal growth factor)
- EGFR (epidermal growth factor receptor)
- FGFR1 (fibroblast growth factor receptor 1)
- HRAS (HRas proto-oncogene, GTPase)
- KRAS (KRas proto-oncogene, GTPase)
- MET (MET proto-oncogene, receptor tyrosine kinase)
- NRAS (NRAS proto-oncogene, GTPase)
- PDGFA (platelet derived growth factor subunit A)
- POR (cytochrome p450 oxidoreductase)
